Gene set: Cancer of the testis_Testis_GSE1818
Species: Homo sapiens
Database: Harmonizome dataset GEO Signatures of Differentially Expressed Genes for Diseases
Study: GSE1818
Link: http://www.ncbi.nlm.nih.gov/geo/query/acc.cgi?acc=GSE1818
Set type: disease perturbation
Association: gene-disease associations by differential expression of gene following disease perturbation
Measurement: gene expression by microarray

Increased expression (300):
SLC19A2, UBE2L3, BCAT1, MKI67, TBC1D9B, ACBD3, IGFBP4, RPL7A, TAMM41, THSD1, USP33, ETF1, ASXL1, LINC00115, LTF, ARL5B, NUP35, PLA2G1B, EED, ILDR2, CYP51A1, MAGIX, VPS41, ICA1, GJA1,
PIGK, CCN5, HIGD1A, INPP4B, RFWD3, PTPN6, RPL5, FECH, COXFA4, TCHP, LDAF1, CASP8, STAT1, WIPI2, CNOT9, NAPB, ATAT1, ZFPM2, COL16A1, CCNO, TPD52, SERPINH1, EIF4E, RIN3, RAC1,
ATF7IP, PCTP, SST, HAUS6, UGT2B7, RUVBL1, RPL17, FAM131A, SLC22A13, RGP1, GATA1, UQCRB, PREPL, CHI3L2, PINK1, NPEPPS, POPDC2, HTR1D, AFF1, RPL27A, GPR84, FZD1, DESI2, GRIN2A, CA5A,
POP7, CEP120, S100A9, CD200, ZZEF1, RFX1, PRPF38B, CDK13, MKRN2, SORBS2, RCVRN, GNG13, MYBL1, FGF9, DNMT1, NUMB, PRPH, IGHD, VKORC1L1, ECD, SLCO3A1, MLF1, SERPINB1, MAPK1, SLC35E1,
KNL1, PRPF38A, PHGDH, RAB22A, GSPT1, ANXA7, STXBP5L, APOBEC1, PRB4, CEP128, TNFRSF10B, IL10RB, SURF6, DTNBP1, MAF, RAB37, FSD2, UNC45A, NEDD8, DUSP10, SRP14, SPACA1, KRT28, PLA2G2A, ORMDL1,
OR4C11, FAM3A, TTC27, PKMYT1, LMNB2, SNRPD1, SND1, EHD4, ATP6V0C, GATA4, LOC113230, H6PD, SPTLC2, XRCC4, HDLBP, CDH2, PLAC1, P3H2, FOLR1, WIF1, CSDE1, DNAJC3, NPY, SERINC1, TERB2,
HOXB8, FLJ25694, TLE4, ZNF232, ITGB2, MON2, MAN1C1, MXRA7, AMBP, LOC729164, SKIL, GOLGA2, TRPM2, TBC1D17, DYNLL2, HSD3B1, GBP4, CCNF, DRC3, PTPN1, GRB14, HEATR1, HES2, B3GALT6, RTTN,
KCNH5, TMC8, H19, FRY, DGUOK, GLIPR2, DEK, BSG, PSMD10, QSOX1, WNT2, SCN3A, NSUN5, TRAF3, CROT, IFT140, KIAA2013, ALDH16A1, HOXA5, PGCKA1, SCD5, ITGB1, GPC3, ULBP3, CLVS2,
COG1, RIF1, JAZF1, EID1, CASD1, BHMT, NR5A1, LINC00216, SPATA16, LYPD3, ACRV1, BRCC3, HSF2BP, SCAMP5, RPN1, RTF1, ITFG1, HIBADH, ERGIC2, GTSE1, ACE2, ZFP91, NSDHL, ARHGEF28, EVI5,
XRCC6, LYSMD1, MYCBP, DIS3L, MACF1, LAMP1, PTPN23, PSMD3, YPEL2, ATP5PD, OC90, SCARB1, GJB5, SORCS3, MAGI1, FGF4, NDUFB11, NDUFS7, SHC2, FUT4, FOLR2, TAF13, LTBP2, ANKRD17, PTPN18,
H1-0, ADPGK, TMA7, USP18, MBNL1, POMC, SCRN3, LRRC18, CD248, C20orf96, MED20, INPP5F, PPP2R5E, SLC26A10P, KIF5A, GLIPR1, FEZF2, FXYD1, AKT1, RFC2, LIMA1, AHDC1, HLA-E, PANK4, NPHP1,
NUP153, SELENOT, SDF2, SLC23A3, MOV10, TRAF2, MOCOS, DMAP1, SMOC1, ITGB3BP, NEU1, COG2, PRKAG2, SLC1A3, JAKMIP3, KPNA6, PRDM7, IRF2, EEF1A2, NACA, SOX14, RNF130, R3HDM1, PARD3, ASB9

Decreased expression (300):
HYLS1, SLC39A1, CD164, WASF3, GTF2H3, SOX3, ARSK, TNFRSF11B, KRT27, TRABD, ARFGAP3, NAP1L1, ACTL6A, FSTL3, STK4, DSE, NYNRIN, TFAP2C, MED1, RPUSD4, AP1G2, TMEM107, SUPT7L, FNTA, CLRN1,
PPIP5K2, DDX59, HNRNPR, IFNAR1, OR10X1, UNC119, ANKIB1, MFN2, RND3, HSD17B11, SATB2, PRDX3, RPL21, TNFAIP3, CDCP1, C6orf120, KYNU, SYT11, LSM3, CR1L, TXLNB, PTPN2, CYP1B1, RFC5, ITGA6,
HIRA, ZNF383, ABCA2, CAMKMT, RBM10, RETREG3, DFFB, GLMP, XDH, PDE6A, SPOCK2, SLC22A4, TNKS, POLR3D, LAMTOR3, WDR82, CCDC12, NRL, RAB36, METAP2, KCNT2, DHDDS, GINS2, ALDOB, STRA13,
PCGF5, TMEM183A, SLC26A3, G0S2, RBMS3, TRMT5, OSGEP, INTU, RIBC2, SMC6, CTNNA1, PPP1R14B, CRAT, OPTN, TENT4A, ASAH1, AGT, NIN, PPEF2, PTGER2, ZFP3, ATAD2B, SHE, KIAA0040, PRDX2,
CLCN6, PPY, IPO9, NIBAN2, CAPRIN1, DPYD, HTR2A, PTPN3, JAK1, UBE2I, STAT3, NIBAN1, UQCRHL, CYB561, EIF4E3, KLF10, TNPO2, LINC02249, IFNA2, P3H4, RACGAP1, LTO1, AP2A2, GPR19, ZFYVE26,
LGI2, SLC25A15, ARSB, SIX1, EML2, GPRASP1, MYBL2, PITPNM3, BRMS1, POLE2, CLTA, CCDC82, SEMA3E, APEX1, TRPC4, NT5C, FKBP5, HMGCR, CRNKL1, OPRL1, SNRPA1, ERCC3, PLCZ1, MPP7, BNIP2,
PPT1, BMP6, ADK, PITPNC1, PPA1, PYHIN1, SLC25A22, SRGAP1, CD28, PEX5L, TKTL2, TSHR, MCTP2, ZNF598, C8orf76, SUGT1, CFAP276, ARMCX4, MTCH1, MTO1, HIGD2A, PPAN, HUWE1, ZC3H11A, C6orf47,
LIN7A, TMEM69, TIMM29, NFYA, MEX3B, F5, POLM, ZC3HAV1, PRB1, NPM1, AKAP3, TMEM9, CENPM, GEN1, SLC25A25, RARG, IAH1, ABHD12, BPIFB1, MYH10, PNPLA6, CLINT1, MLANA, NPTX1, FGFR4,
SLC1A2, UBE2D2, NFX1, MGAT5B, SETDB1, IL10, FASTK, PRMT1, FOXE3, NENF, PAK1IP1, SOX6, STK16, ID4, MORC1, CRYBB2P1, HEATR5B, KMO, PIGN, UBTF, LILRA1, MRPL36, SHCBP1L, ARL4C, GSTO1,
TDRD7, POMZP3, NDUFB3, RLIM, MAP3K14, RAB3GAP1, RETSAT, RPGRIP1L, TRA2B, LOXL2, MCU, TDRD10, PGM1, SURF2, SMTN, PAPOLA, PCLAF, COL11A1, ERLEC1, FBXL18, SATB1, FBXO28, MSH5, G6PC1, SLC40A1,
EIF4A1, EWSR1, RGS9, PLA2G12B, ABLIM2, RPL18, NCEH1, SARS2, EPS15, INSIG1, RBM39, APOBEC3H, ATP1B4, IGSF5, FOXO3, OSBP, TOR1AIP1, ENAH, CCDC124, NELL2, SLAMF6, SETX, TAAR5, ACSM3, ATP5F1C,
UTP11, ISX, SP5, CCNP, SOCS1, RALA, FLNC, GSTM5, NFIA, TRPC4AP, ZNF707, KTN1, WNT6, SLC38A2, ENOX1, REEP3, JAG1, BSDC1, NCKAP5L, HMGN1, LIMD2, LIME1, TPST2, FAM107B, ADRB2
